Structure: mandible mesenchyme
Species: Mus musculus
Database: Alliance of Genome Resources curated wild-type expression
Identifier: EMAPA:17912
Parent terms: is a oral region mesenchyme; part of mandible
Aspect: anatomical structure

Genes expressed here (26):
- Msx1 (msh homeobox 1): (TS21, RNA in situ) PMID:9707326
- Tgfb3 (transforming growth factor, beta 3): (TS21, RNA in situ) PMID:20214979; (TS21, RNA in situ) PMID:2401212
- Stc1 (stanniocalcin 1): (TS21, immunohistochemistry) PMID:10810309
- Bmp4 (bone morphogenetic protein 4): (TS21, RNA in situ) PMID:9707326
- Snai1 (snail family zinc finger 1): (TS21, RNA in situ) PMID:1295727
- Ibsp (integrin binding sialoprotein): (TS21, RNA in situ) PMID:15261838
- Rxrg (retinoid X receptor gamma): (TS21, RNA in situ) PMID:8199055
- Crabp1 (cellular retinoic acid binding protein I): (TS21, RNA in situ) PMID:7575229
- Ywhae (tyrosine 3-monooxygenase/tryptophan 5-monooxygenase activation protein, epsilon polypeptide): (TS21, RNA in situ) PMID:7750640
- Dkk1 (dickkopf WNT signaling pathway inhibitor 1): (TS21, RNA in situ) PMID:16195809
- Osr1 (odd-skipped related transcription factor 1): (TS21, RNA in situ) PMID:19389375
- Gli3 (GLI-Kruppel family member GLI3): (TS21, RNA in situ) PMID:18816854
- Hand2 (heart and neural crest derivatives expressed 2): (TS21, RNA in situ) PMID:12397375
- Casp12 (caspase 12): (TS21, immunohistochemistry) PMID:33178702
- Pdgfra (platelet derived growth factor receptor, alpha polypeptide): (TS21, immunohistochemistry) PMID:9199674
- Mmp9 (matrix metallopeptidase 9): (TS21, RNA in situ) PMID:8132709
- Osr2 (odd-skipped related 2): (TS21, RNA in situ) PMID:19389375
- Hgf (hepatocyte growth factor): (TS21, immunohistochemistry) PMID:14517989
- Lgr5 (leucine rich repeat containing G protein coupled receptor 5): (TS21, RNA in situ) PMID:9920770
- Cdon (cell adhesion associated, oncogene regulated): (TS21, RNA in situ) PMID:10974670
- Tnc (tenascin C): (TS21, RNA in situ) PMID:33219434; (TS21, immunohistochemistry) PMID:2451586
- Ntn1 (netrin 1): (TS21, immunohistochemistry) PMID:25704602
- Kazald1 (Kazal-type serine peptidase inhibitor domain 1): (TS21, RNA in situ) PMID:15261838
- Mmp2 (matrix metallopeptidase 2): (TS21, RNA in situ) PMID:1373140
- Mkx (mohawk homeobox): (TS21, RNA in situ) PMID:16426902
- Bmpr1a (bone morphogenetic protein receptor, type 1A): (TS21, RNA in situ) PMID:21185278
